Set: Medial group of the dorsal thalamus
Species: Mus musculus (genes given as human orthologs)
Database: Harmonizome dataset Allen Brain Atlas Adult Mouse Brain Tissue Gene Expression Profiles
Set type: tissue
Association: gene-tissue associations by differential expression of gene across tissues
Measurement: gene expression by in situ hybridization

High expression (628):
GCAT, SUSD3, ZAP70, CREG1, CNTN4, CENPI, TLK2, BMERB1, UNC80, CDAN1, SERPINB4, NTNG1, RASL11A, MRPS28, TEKTL1, OXSR1, RAD50, GSTO2, DIXDC1, GSS, SUB1, DLC1, DDAH1, LYPD8, ZNF579,
TLN2, SEPTIN10, RAB3C, UMODL1, RCSD1, GPR153, UROS, MRGBP, AGFG1, ENDOU, TEX47, ESYT2, CXCL6, SNX29, ZMAT4, TAF1, STARD6, MAP3K8, HDAC9, RBMS1, ADGRA1, SLITRK6, SPSB3, HRH3, ANAPC7,
KCNJ12, SLC29A1, IFNB1, HJV, TOGARAM2, SHC3, PMVK, ELF1, GPR4, FLNB, RHOC, PAXX, CCDC134, KCNC2, GABBR2, OPRM1, COL25A1, OGG1, GRM1, PTPN3, LRTM2, EPHA1, MB21D2, SCAI, OSBPL5,
CLMN, MIF4GD, GTF2IRD1, TMEM150A, OR4C3, ABHD12B, PTPN4, C4orf50, CCDC177, SNTB1, EML1, PCDHA5, ERO1B, MCUB, SHISA9, GKN2, NDC80, ANKRD34C, BMAL1, CACNA1B, SNX31, NEURL2, RORA, XYLT2, COL12A1,
NECAB1, CCDC28A, GALK2, KLF6, SAYSD1, CACNA1G, L1CAM, OXR1, AVPI1, MICAL3, LYPD6, PKMYT1, PGK2, HOOK1, ZDHHC22, TTC19, GDF11, PDP1, PLEKHG1, PRKCH, ARHGEF5, OR14J1, TTC5, PHKA2, NIN,
MARCO, IRAG1, SHC1, CCDC136, ARL3, LEF1, GRID2IP, SLC35E2B, VANGL1, SYT9, ZNF428, NSMF, DUS4L, MOSPD2, PPP4R4, TNFRSF10A, AKR1E2, PIK3C3, HSPBAP1, CTNNBIP1, MTHFS, KPNA2, SLC23A2, OFD1, DYNC1LI1,
SH3D19, ADARB1, LTN1, SDK2, INPP5A, ABHD16B, TRPM6, HENMT1, ATOSB, ZMYND19, RBM45, INPP4B, AFAP1, PLGRKT, ZNF423, EXOC1, CHCHD3, CHST10, SCGB1A1, GLIPR2, ST6GALNAC3, NMNAT2, TMEM236, SLC7A13, CACNB2,
SAMD5, TECTA, ATP11A, GPC1, ADAMTS15, GABRA4, PLCB4, MAOB, SUCO, FRYL, METTL8, ZDHHC17, TCF7L2, GPR12, WRAP73, DHX35, PRELID1, CDKL1, PTPN14, ASF1A, NT5DC3, PRKCD, CACNA1C, ZWILCH, NPHS1,
AKR1C4, AMT, SHISAL1, MYO1B, DSG3, OR5J2, PRKG2, MICAL2, ETS1, RREB1, GRB14, ITGBL1, TUBGCP6, SLC17A6, ZCCHC3, HMMR, CD3D, NXT1, IYD, CPNE7, CACNG4, NEK1, RNF220, RBFOX1, TSPAN4,
TIMP3, CTNNB1, RIT1, PARD6A, PSTPIP1, AKAP13, RAMP3, EPB41L4B, AMOTL1, IGF1R, GASK1A, LOC102288414, SPTAN1, CRYBG1, GRIK4, AP2A2, RETREG1, TRPM8, DDHD1, STX5, VGLL2, CLVS1, TLR9, CENPK, GCKR,
GRK3, TUBB3, TOX3, LHFPL6, TOX, CRYBB3, STOX2, MYO3B, ZNF804A, FAM185A, LRRTM1, ATP10A, NOPCHAP1, AXIN2, XRRA1, MYO5C, RIMS3, MRPS7, GPR151, SLC24A3, GBX2, PROS1, NEB, ARID5B, THSD7B,
UBR7, GABRB2, TMEM131, POLR2A, HSPH1, GPAT2, WNT5B, DLGAP5, SPTLC2, CAPN10, EXOC3L4, FHOD3, FRAS1, UQCC2, B4GALT5, JADE3, ABCA12, RGS11, UTP14C, PROX1, CHRNA4, SLC6A7, SMAD2, EHBP1, NSF,
AGRN, LMNTD2, FIGN, ABHD13, ADARB2, APIP, SLC25A37, TBK1, TENT5D, LSM6, PAMR1, NRIP3, RFLNB, PPARD, FABP1, CYP46A1, PARD6B, EGR4, MBIP, C11orf87, TSPAN14, SETBP1, TSPEAR, HIP1R, RGS16,
ABCC5, SLC1A5, PHLPP1, UCHL1, PRDX4, KRT1, SECISBP2L, AJUBA, ADGRF1, SYP, SERBP1, ZBP1, CTNND1, STUM, RCAN2, PALM2AKAP2, ILK, CCL4, SPEM2, PEAK1, OR4D5, ARL14EP, TUBGCP5, SMAD1, RNF145,
RAB37, YBEY, TGFB1, DNAJC6, IL12A, XKR9, SNX7, ALPI, CTRC, PRKDC, CDKL5, ST6GALNAC1, SLITRK3, HOATZ, ZDHHC11, STOX1, IAH1, KCNA4, GLI2, C1QTNF7, PAK1IP1, FAM20C, MMGT1, CHRNB2, MEOX2,
NDUFA10, SLFN12L, ZNF658, SERGEF, CEBPG, APOL6, PANK1, LRRC7, ZNF18, PARP1, SIK3, FHDC1, SYT7, RIMOC1, WDR45, TBCK, BOK, COLEC11, STAU2, UBE2E3, ZBTB4, IL15RA, CLASP2, MGST3, NANOS3,
MSL1, RHOU, SERPINB2, CYYR1, FERMT3, PTPRN2, STYXL2, TTC24, VWC2, CACNG5, MGST2, ORC2, SHOX2, FBXO36, TAFA4, DLGAP4, FGF7, C1QTNF6, ZFX, RBM6, REV1, NAPSA, CPSF1, CCDC18, LONP1,
ARHGEF40, MYO5A, KDM3B, KAT14, GDPD5, ZRANB1, CRB1, PROM2, CWH43, ZFHX3, RHOBTB3, ADRA2B, CNNM1, TGDS, HEXD, FAM20A, MGAT5B, GJC1, KCNJ9, UBE2E1, ZFAND6, CFAP161, CYP17A1, LDHD, COL2A1,
TDRD7, ACSL3, RIMS2, CHST6, GBX1, CERS4, GBA2, TET2, POLR1F, CAPN13, RUFY2, SCAND1, IL1RAP, LIN37, GABRD, OSBPL3, SLC1A2, PLEKHH2, EIF4E2, CYLD, PGK1, ME1, DCTN1, GNA13, TNNT1,
TNFSF18, SRGAP1, PCP4, CNOT11, GRK5, HAUS1, UBQLNL, PTP4A3, SGIP1, FGF16, SLC7A8, RAB4A, GOT2, REST, SOCS6, ZC2HC1B, GPATCH8, FBXW11, TANC1, OXCT1, ENOX1, NDRG4, CEMIP2, AQP2, TMEM258,
KCNS2, ARSJ, MRPL49, ADAMTSL2, GALNT17, NDOR1, PHF7, NFATC1, RIMS1, TPD52, ADAMTS17, RNF6, ELMO1, SLC10A5, MED11, LPAR6, RELCH, TBC1D25, SH3BP4, ADAMTS19, BOD1L1, COMT, VWA3B, PEPD, PCDHA11,
OR6A2, TMPRSS15, NCOA3, ATF7IP2, SLC51B, PROCR, BBS9, PCSK9, GNB3, PCDHA3, MICOS13, DYNC2I1, GRM4, DCAF6, VPS72, MAN2B2, OR10Q1, HUS1B, PLEK2, GPR179, TMOD2, PAPPA2, PAX1, ZNF473, EML3,
STX3, DPYD, LAMC3, POLB, C16orf96, PPM1N, RBM27, DEPDC5, CCDC116, USP4, TEX38, CRELD1, KCNIP4, TMEM150C, SPA17, SLC17A8, DGKI, MEF2A, MAP3K9, OSMR, MIMS2, ZNF319, PRP4K, FAM221B, LHFPL3,
IGFBP5, TRUB1, SPESP1, C1orf54, SEL1L3, FAR2, BLTP3B, GUSB, GPR132, AOC3, BSN, CIMAP2, CORT, PTK6, NOD2, C11orf65, PHACTR4, SPTBN1, STX11, PDCD1, CLPX, ATP11C, TEKT5, SLC29A2, PLPP4,
EIF2S1, LY6G6C, TLCD4, IFT57, FAM110B, ATG4B, C8orf76, EPS8L2, SCARF1, PRDM1, FFAR2, SRXN1, DRC4, SHANK3, ANKRD52, REM1, ADGRD1, GSTM2, LOC100129520, GUCD1, TM7SF2, LRRN2, NDST1, STRAP, CDYL,
TMEM8B, PDE7B, EHMT2

Low expression (453):
NRAP, RBMX2, MCEMP1, SLC19A2, PKIG, MTHFD2, GZMH, PP2D1, SMIM19, TMEM218, UGP2, KIFC1, MED9, HLA-A, SSBP2, DKKL1, AGTR1, ZG16, KCNIP1, SLC26A8, MUC6, BEST2, KCNV2, SOCS5, BRICD5,
PFKFB3, PDIA3, COL6A1, OTUD6B, SIRPB1, XK, KCNC4, SRGAP3, SCG3, NCR1, NFXL1, B4GALT6, LAMP5, RYR2, ILF2, RABL3, PAX9, LIFR, LAMTOR1, ACTC1, GMFB, CMTM3, DNAJB12, PAPOLA, RRP36,
RBCK1, SLC16A14, HTRA1, NUDT22, SLC26A6, VAMP4, MAML3, DPPA5, NRXN1, GCGR, GPR85, NAT2, RAX, BRD8, INHBC, DPF2, TPP1, KRT7, IGSF3, MAPK14, TAX1BP1, SERPINI1, PENK, RNF139, CAMK2G,
PARM1, GAD1, FBN1, ZFYVE26, IPMK, ACKR1, MCM3AP, MAPRE1, FRG1, L3MBTL4, KCNK13, CABP7, SLC32A1, HSPA14, MCRIP2, DHRS7, RBBP8, TAF4B, PKP3, TMEM52B, ITIH1, WSCD2, SIGMAR1, LCA5L, GLIS2,
ADA, ATL2, TOMM70, NGEF, EPB41L1, DPYSL4, ADAM33, ENTPD6, ANO9, ALKBH5, PIN4, SSTR3, PRKCI, SIX1, APLNR, SOAT2, STAC2, GMPPB, SPEF2, CLIP4, TLE3, PRELID3A, SGCD, HIPK4, GNAZ,
CYGB, PRMT9, FEM1A, WDR18, TIMM50, CIP2A, RCAN1, SLC9A5, BATF3, PHACTR1, ATP13A3, ARHGAP22, SLC52A2, UNC5A, PLCZ1, SLC35B2, GARIN1B, GPT, CHST15, C2orf80, NFIB, RECQL4, SLC31A2, LXN, RYK,
CHCHD6, PPP1R7, OLFML2B, KRTAP13-2, FUNDC1, SAMD4A, ABLIM2, TFAP2A, LEFTY1, ETV3, GFM2, KLK5, CRHR1, PLA2G2C, NUFIP2, TRAPPC2, GORASP1, HPCA, TNFRSF12A, AFDN, STK40, SLC22A13, NEU2, ELMOD1, SLC9A6,
SLC27A2, AP5Z1, PIF1, IZUMO1R, DEPDC1B, WASHC1, ADRA1A, GSE1, NAA10, IAPP, RBL1, SLC9B1, GPR84, ADCY3, FGL2, AQP9, ZNF583, SI, APOB, VGLL4, COX17, ASPHD2, PLA2G10, STIL, NAA60,
MPEG1, ERLIN2, SPNS2, P2RY1, MRPS6, ACTR3, WDR27, PTPRK, PRMT2IP, POLD3, TMPRSS11D, NUTF2, CHRD, VANGL2, PSENEN, TNPO1, TFRC, USP25, PINX1, PABPC4, TRAPPC2L, CAMP, MYCT1, CDK2AP1, BMP3,
MSRB2, CPLX4, MANEA, HMOX1, CTSE, NCCRP1, DEPDC1, MBNL3, SLC34A3, PLAAT3, SIPA1L1, MTERF2, HTR3B, SYNE4, TNF, GUCA1B, CDKN2B, MELK, SNRNP27, NPTX1, REN, TIRAP, RASL11B, IRX4, SF3B4,
CKAP2L, CAPN9, SLC9A9, MOCOS, DLG2, DLX2, STN1, PIK3R1, PIPOX, SNX4, PFN2, ZNF24, HARS1, GAD2, BARX1, FHL5, IGF2BP3, NFIA, NUMA1, GET4, NUFIP1, FOXG1, SLC4A10, APOA4, LRRC8E,
RAMP1, LRRC66, GSTM5, SPTY2D1, MFSD2B, CYP39A1, CYTH4, CETN1, KLHL15, LRRN4, COL7A1, CACNA1H, TGM6, LHX4, EPX, ITFG1, ITPKC, BCL7B, STX1B, VAMP8, DMGDH, TMEM178A, CCHCR1, IHH, LSM4,
TMEM147, RNF208, BDKRB1, RAPGEF4, NKAIN3, FANCA, IRAK4, SDCBP, ZNF202, MED20, SHROOM2, KIF23, BLOC1S3, OOSP2, DEPP1, CD22, PSMD12, RAB2A, FUT1, GLG1, CRP, FRAT2, BCAS2, DET1, TOR1B,
RNF128, TMPRSS6, ADGRL2, GALK1, NETO1, RAPGEF5, ZBTB48, EXOC7, GOLGA7B, ADAMTSL5, CCL22, TMEFF1, G3BP1, NMU, TMEM140, SLC6A2, MMS22L, CSNK2B, C2CD4A, PXN, THRSP, DEF6, MBLAC2, HPCAL1, LAP3,
MFAP1, C12orf43, AFF4, FGF4, RHOQ, CREM, PFDN1, SBNO1, TMEM128, PRRX1, SCFD2, HIP1, SLC16A4, SERPINA3, TMTC1, LZTS2, GDI2, UBE2G2, PDE11A, TERF2IP, SMIM7, RPL35A, FOXP3, SGPP1, CLU,
MTUS2, TRIM42, SLA, DMWD, ARHGEF19, CTSK, SHBG, DCAF4, S100A14, MLC1, SYN3, PDZK1IP1, TTC3, PHYHIPL, LENEP, UBE2V1, GRPEL2, ZNF567, RPS20, KLK3, COX16, CRTAC1, APOA2, GHSR, SKI,
TOP2B, ADAT1, RPS18, ARPP19, GPN2, PAH, GADD45A, ACOT1, MYO5B, VPS41, MPPE1, FANCD2, TMEM234, TLR8, ARL6IP1, CPN2, SCRG1, LOC100129361, IRF9, ABHD16A, KCNS3, SYNCRIP, MRPS18C, TRIB2, TMEM59L,
ATP8A1, CD3E, CD200R1, RPS12, NDRG3, TAAR6, GPR149, PSMB8, MBD3, PFKFB4, LMO2, GMPPA, SCP2, TM4SF4, ATP12A, PTGER3, CNR1, UPK1A, PGM2, SH3BP5, PSMD10, CNTD1, NABP2, KRT25, TCF23,
GRHPR, ZIC3, SMARCAL1
